Relations of Homo sapiens CD53 in MSigDB transcription factor motif sets, through Pathway Commons

CD53 has its expression controlled by ETV4; GABPA; GABPB2; IRF1.